# Abnormal Incisor Color MP:0010096

Organism: Mus musculus
Source: Enrichr library MGI Mammalian Phenotype Level 4 2024
Set type: genes associated with a phenotype
Resource: http://www.informatics.jax.org/

Genes (11):
Ambn, Amelx, Amtn, Bnip2, Enam, Nectin1, Nfe2l2, Rogdi, Slc20a2, Sparc, Tgfb1
